Breast_Grinchuk10_17genes_KolmogorovSmirnovTestStockholm
Homo sapiens, GeneSigDB

Supplementary Table S1c. P values of Kolmogorov-Smirnov test of Normality in
 Stockholm cohort for 17 genes of ERBB2 amplicon on 17q12.

Tissue: Breast
Study organism: Human
Platform: Affymetrix human genome U133 (HG-U133A and HG-133B)
Source paper: PMID 20158880, ST-c1

Genes (15):
- ERBB2 (erb-b2 receptor tyrosine kinase 2)
- FBXL20 (F-box and leucine rich repeat protein 20)
- GRB7 (growth factor receptor bound protein 7)
- GSDMB (gasdermin B)
- IKZF3 (IKAROS family zinc finger 3)
- MED1 (mediator complex subunit 1)
- MIEN1 (migration and invasion enhancer 1)
- NEUROD2 (neuronal differentiation 2)
- PGAP3 (post-GPI attachment to proteins phospholipase 3)
- PNMT (phenylethanolamine N-methyltransferase)
- PPP1R1B (protein phosphatase 1 regulatory inhibitor subunit 1B)
- RPL19 (ribosomal protein L19)
- STAC2 (SH3 and cysteine rich domain 2)
- TCAP (titin-cap)
- ZPBP2 (zona pellucida binding protein 2)
